Bone marrow_CT2_late erythroid
Homo sapiens, Harmonizome dataset HuBMAP ASCT+B Augmented with RNA-seq Coexpression

Set type: cell type
Association: gene-cell type associations from curated genetic association studies
Measurement: association by various assays and literature curation

Genes (10):
ADIPOR1, ALAS2, BPGM, DCAF12, HBA2, HBB, HBG1, KIT, PTPRC, TFRC
